alcoholic hepatitis
Mus musculus, Alliance of Genome Resources disease annotations

INFLAMMATION of the LIVER due to ALCOHOL ABUSE. It is characterized by NECROSIS of HEPATOCYTES, infiltration by NEUTROPHILS, and deposit of MALLORY BODIES. Depending on its severity, the inflammatory lesion may be reversible or progress to LIVER CIRRHOSIS.

Identifier: DOID:12351
Synonyms: acute alcoholic hepatitis; acute alcoholic liver disease; chronic alcoholic hepatitis
Parent terms: is a alcohol-associated liver disease; is a hepatitis
Evidence codes: IEA electronic annotation

Associated genes (34):
- Abcb11 (ATP-binding cassette, sub-family B member 11): marker via orthology, IEA based on Abcb11 (Rno)
- Agt (angiotensinogen): marker via orthology, IEA based on AGT (Hsa)
- Ahr (aryl-hydrocarbon receptor): marker via orthology, IEA based on AHR (Hsa)
- Akt1 (Akt serine/threonine kinase 1): marker via orthology, IEA based on AKT1 (Hsa)
- Alb (albumin): marker via orthology, IEA based on ALB (Hsa)
- App (amyloid beta precursor protein): marker via orthology, IEA based on App (Rno)
- Ccl12 (C-C motif chemokine ligand 12): marker via orthology, IEA based on CCL2 (Hsa)
- Ccl2 (C-C motif chemokine ligand 2): marker via orthology, IEA based on CCL2 (Hsa)
- Ccl3 (C-C motif chemokine ligand 3): marker via orthology, IEA based on CCL3 (Hsa)
- Ccl5 (C-C motif chemokine ligand 5): marker via orthology, IEA based on Ccl5 (Rno)
- Col1a1 (collagen, type I, alpha 1): marker via orthology, IEA based on COL1A1 (Hsa)
- Cpt1a (carnitine palmitoyltransferase 1a, liver): marker via orthology, IEA based on Cpt1a (Rno)
- Cyp7a1 (cytochrome P450, family 7, subfamily a, polypeptide 1): marker via orthology, IEA based on Cyp7a1 (Rno)
- Ddr1 (discoidin domain receptor family, member 1): marker via orthology, IEA based on DDR1 (Hsa)
- Fas (Fas cell surface death receptor): marker via orthology, IEA based on Fas (Rno)
- Fgf15 (fibroblast growth factor 15): marker via orthology, IEA based on Fgf19 (Rno)
- Icam1 (intercellular adhesion molecule 1): marker via orthology, IEA based on ICAM1 (Hsa)
- Il13 (interleukin 13): marker via orthology, IEA based on Il13 (Rno)
- Il18 (interleukin 18): marker via orthology, IEA based on IL18 (Hsa)
- Il6 (interleukin 6): marker via orthology, IEA based on Il6 (Rno)
- Lrp1 (low density lipoprotein receptor-related protein 1): marker via orthology, IEA based on Lrp1 (Rno)
- Nfkb1 (nuclear factor of kappa light polypeptide gene enhancer in B cells 1, p105): marker via orthology, IEA based on Nfkb1 (Rno)
- Nfkbia (nuclear factor of kappa light polypeptide gene enhancer in B cells inhibitor, alpha): marker via orthology, IEA based on Nfkbia (Rno)
- Nlrp3 (NLR family, pyrin domain containing 3): marker via orthology, IEA based on Nlrp3 (Rno)
- Nqo1 (NAD(P)H dehydrogenase, quinone 1): marker via orthology, IEA based on NQO1 (Hsa)
- Nr0b2 (nuclear receptor subfamily 0, group B, member 2): marker via orthology, IEA based on Nr0b2 (Rno)
- Nr1h4 (nuclear receptor subfamily 1, group H, member 4): marker via orthology, IEA based on Nr1h4 (Rno)
- Ppara (peroxisome proliferator activated receptor alpha): marker via orthology, IEA based on Ppara (Rno)
- Sell (selectin, lymphocyte): marker via orthology, IEA based on SELL (Hsa), Sell (Rno)
- Slc10a1 (solute carrier family 10 (sodium/bile acid cotransporter family), member 1): marker via orthology, IEA based on Slc10a1 (Rno)
- Srebf1 (sterol regulatory element binding transcription factor 1): marker via orthology, IEA based on Srebf1 (Rno)
- Tlr4 (toll-like receptor 4): marker via orthology, IEA based on Tlr4 (Rno)
- Tnf (tumor necrosis factor): marker via orthology, IEA based on Tnf (Rno)
- Vwf (Von Willebrand factor): implicated via orthology, IEA based on VWF (Hsa) | marker via orthology, IEA based on VWF (Hsa)
